Transcription factor: ERG (ETS transcription factor ERG) (part 7 of 11)
Species: Homo sapiens
Database: UniBind robust binding sites
Method: ChIP-seq peaks with a well-placed motif match, within 1000 bases of a transcription start site; from most of the collection's experiments

Genes with a site, most supported first, continued:
ZNF559-ZNF177, LOC124900430, RPL10P15, SHFL, P2RY11, ICAM5, ATG4D, QTRT1, DOCK6, EPOR, ACP5, ZNF844, LOC100289333, GCDH, ZSWIM4, LOC124904642, EPHX3, AKAP8L, CYP4F22, CLEC4OP, ENSG00000290070, SLC5A5, CCDC124, RAB3A, MIR3189,
LRRC25, ELL, ZNF85, ZNF714, ZNF730, AC074135.1, SLC25A1P5, TSHZ3, ENSG00000267662, LRP3, LSM14A, FXYD3, ENSG00000289845, ETV2, ENSG00000280023, LGALS4, ACP7, EID2B, AC011500.3, AC118344.1, CD79A, GRIK5, ZNF576, IRGQ, SRRM5,
CADM4, PLAUR, ENSG00000267173, ZNF285, AC005757.1, NKPD1, MARK4, PPM1N, IGFL4, C5AR2, ENSG00000278999, KDELR1, NUCB1, AC026803.1, CD37, TEAD2, DKKL1, RCN3, MED25, ENSG00000142539, ENSG00000267990, SIGLEC17P, CD33, SIGLEC10, SIGLEC12,
SIGLEC14, ZNF615, ZNF665, ENSG00000290987, NLRP12, CNOT3, PTPRH, COX6B2, ZNF444, ENSG00000242411, ZNF471, ZIM2-AS1, SH3YL1, ACP1, ENSG00000289608, AC108488.1, COLEC11, ENSG00000230515, AC007463.1, AC092617.1, ENSG00000236008, ID2-AS1, ENSG00000270488, GREB1, AC009486.1,
AC010745.4, FKBP1B, TP53I3, ENSG00000232963, CENPA, AC104695.4, ALK, ENSG00000119812, ENSG00000285925, LINC03063, ENSG00000225402, THUMPD2, SLC8A1, STON1, NRXN1, CCDC85A, RNU1-32P, AC007381.2, PAPOLG, ENSG00000289247, COMMD1, LINC00309, PCYOX1, VAX2, AC012366.1,
ENSG00000204872, ENSG00000271536, AC073263.2, SLC4A5, AC005041.4, TACR1-AS1, ENSG00000182814, AC022210.2, IGKV2-30, ENSG00000287362, ZAP70, LYG2, RNF149, MIR5696, MRPS9, MRPS9-AS2, ROSSALIND, AC108058.1, CD8B2, RANBP2, BCL2L11, AMANZI, IL1RN, CYP27C1, ENSG00000291116,
AMER3, LOC124907890, ARHGEF4-AS1, CXCR4, HNMT, ENSG00000228848, AC105402.4, RND3, ARL5A, AC079790.1, CACNB4, ACVR1C, ENSG00000289488, LY75, LY75-CD302, AC008063.2, SCN9A, DHRS9, ENSG00000231550, UBR3, GORASP2, CYBRD1, SLC25A12, LOC105373742, ENSG00000230104,
LINC01960, AGPS, AGPS-DT, ENSG00000234663, ZSWIM2, ASNSD1, ASDURF, ENSG00000286165, NABP1, ENSG00000288900, FTCDNL1, ENSG00000237166, PARD3B, ZDBF2, ADAM23, MIR7845, AC007879.2, IDH1, IDH1-AS1, MAP2, UNC80, IKZF2, AC079610.1, FN1, ENSG00000230695,
LINC01280, IGFBP2, NHEJ1, PTPRN, SPEG, LOC105373888, ENSG00000231802, EPHA4, AP1S3, WDFY1, ENSG00000286239, MIR4777, AC017104.1, LINC02610, AC012485.1, IFT54, DEFB129, SOX12, SIRPG, SIRPB3P, ENSG00000241690, C20orf141, SIGLEC1, SLC23A2, SNAP25,
SNAP25-AS1, ESF1, NDUFAF5, MACROD2, AL160411.1, AL121761.1, AL121759.2, LINC00237, RPS15AP1, ENSG00000258197, AL121894.2, LOC124904965, ENSG00000279322, CCM2L, HCK, RNA5SP482, C20orf203, DNMT3B, MAP1LC3A, GHRH, SLPI, OCSTAMP, SNAP23P1, LINC01271, RIPOR3,
KCNG1, CASS4, TFAP2C, RBM38, ENSG00000218018, LOC105372703, CABLES2, RBBP8NL, RPL7P3, NTSR1, MIR6813, HSPA13, SAMSN1-AS1, USP25, AP001172.2, LINC01684, APP, MAP3K7CL, CLDN8, ENSG00000237138, ENSG00000252045, PAXBP1, EPCIP-AS1, KCNE1, ENSG00000234008,
LINC01436, TTC3, PIGP, DSCR9, KCNJ6, AP006748.1, PCSEAT, UMODL1, UBASH3A, RRP1, ENSG00000289546, AP001063.1, TRPM2, COL6A2, ENSG00000227438, LSS, MCM3AP-AS1, CECR2, MICAL3, CLTCL1, ENSG00000287146, TBX1, IGLV3-19, BCRP8, IGLL1,
HPS4, ENSG00000289489, SEC14L2, AL008719.1, ENSG00000289873, HMGXB4, Z82244.2, RBFOX2, ENSG00000288778, APOL2, ENSG00000231467, IL2RB, CYTH4, DNAL4, CBX7, AL031590.1, LOC124905119, SYNGR1, SACK1F, ENSG00000184068, BIK, SMC1B, RIBC2, AL022328.3, KLHDC7B,
ENSG00000251322, EGOT, BRPF1, PRRT3, LINC00852, GHRL, HRH1, RAF1, ENSG00000290072, TMEM40, KCNH8, RPL21P40, GPD1L, ENSG00000223899, CSRNP1, CX3CR1, ZNF852, ZNF660, ZDHHC3, CCR1, ALS2CL, CSPG5, CDC25A, CAMP, ZNF589,
MIR425, ENSG00000290315, C3orf62, IFRD2, ENSG00000280422, PPP2R5CP, SNORD19, ENSG00000252787, ENSG00000280904, CHDH, IL17RB, WNT5A, ERC2, FAM107A, LOC124906379, FHIT, ENSG00000285708, LOC124909397, HHLA2, CD96, AC093010.2, LINC03051, GPR156, RABL3, GTF2E1,
PARP9, DTX3L, PARP15, ENSG00000244286, LOC124909426, PLXNA1, LINC01471, CFAP92, GP9, TMCC1-DT, LINC02014, AC097105.1, NUDT16-DT, FAIM, CLSTN2, PXYLP1, TFDP2, TRPC1, HLTF, HLTF-AS1, PFN2, AC117386.1, ENSG00000227709, LINC02029, SLC66A1LP,
ENSG00000244009, PPM1L, SPTSSB, AC131211.1, SLC7A14, ZNF639, MTHFD2P7, PEX5L, VWA5B2, FAM131A, EPHB3, ENSG00000289331, ENSG00000290021, P3H2, P3H2-AS1, CLDN1, AC024559.1, ENSG00000225742, AC117469.1, AC069213.1, DLG1-AS1, BDH1, LMLN, NEUID, SPON2,
ZFYVE28, ENSG00000287331, GMPSP1, CLNK, CC2D2A, FAM184B, PPARGC1A, ZCCHC4, PCDH7, LINC02265, ENSG00000249216, SPATA18, SNORA26, DANCR, MIR4449, HOPX, AC105390.1, ADGRL3, EPHA5, EPHA5-AS1, ENSG00000215110, PARM1, AC110760.1, CXCL11, SOWAHB,
ANXA3, HIGD1AP13, KPNA2P1, FGF5, GPRIN3, GRID2, ENSG00000248511, ATOH1, TSPAN5, AC019131.1, ENSG00000248161, AC096577.1, DKK2, RN7SL275P, TRAM1L1, USP53, ENSG00000178636, TNIP3, IL2, AFG2A, LOC124900775, ENSG00000289869, PCDH10, PCDH10-DT, PABPC4L,
ENSG00000288785, FREM3, SMAD1, AC093599.1, AC106865.2, FNIP2, MSMO1, TLL1, PALLD, GALNTL6, HMGB2, ENSG00000288728, LINC02363, LINC02436, LINC02434, SLC9A3-OT1, ENSG00000225138, LOC124900931, AC116351.2, ENSG00000279908, IRX1, AC106799.1, ENSG00000250106, FBXL7, MARCHF11,
RETREG1-AS1, AC022113.1, LINC02217, ENSG00000289601, NPR3, ENSG00000290548, SLC1A3-AS1, PTGER4, ENSG00000289540, CARD6, PAIP1, SNX18, ESM1, AC034238.2, CDC20B, MCIDAS, RNF180, CD180, AC010280.1, MARVELD2, MCCC2, LHFPL2, FAM151B, FAM151B-DT, MEF2C-AS2,
SLCO4C1, STARD4-AS1, KCNN2, SNX2, LOC105379158, CTXN3, CSF2, IRF1, SOWAHA, SMIM33, CXXC5-AS1, CD14, ZMAT2, AC005618.1, PCDHGB1, AC005618.3, NDFIP1, STK32A, ENSG00000250343, AFAP1L1, ENSG00000275871, MIR143, PPARGC1B, IRGM, MIR378H,
ADAM19, EBF1, GABRB2, LOC100128059, KCNIP1-AS1, LINC01484, HRH2, AC106795.3, ENSG00000289390, COL23A1, ZNF354C, RASGEF1C, ENSG00000288840, ENSG00000219992, CDYL-AS1, ENSG00000288860, DSP, DSP-AS1, LINC02530, LOC100130357, LOC105374981, AL133268.3, ENSG00000283064, H1-3, BTN2A2,
ENSG00000290055, ZNF204P, RN7SL471P, C6orf136, PPP1R18, LSM2, NOTCH4, HLA-DMB, HLA-DPA1, PHF1, SYNGAP1, UQCC2, FANCE, DINOL, FGD2, MOCS1, TUBBP9, TREML1, ENSG00000290034, FRS3, C6orf132, ENSG00000245261, KHDRBS2, LOC127898563, MIR4282,
ENSG00000217786, SLC35A1, CNR1, ANKRD6, ENSG00000226455, MANEA, MANEA-DT, ASCC3, ENSG00000260000, BEND3, ENSG00000230290, METTL24, SOCS5P5, LINC02518, MROCKI, HS3ST5, FRK, RFX6, CCN2, Z84486.1, LOC101928373, TXLNB, LOC100129844, PHACTR2-AS1, AL024474.2,
AL445123.1, NUP43, LRP11, RAET1E-AS1, ULBP1, ESR1, TIAM2, ENSG00000270419, AL445307.1, Z97205.1, HNRNPA1P49, ENSG00000249141, ENSG00000226445, PHF10, LINC00574, AL603783.1, LOC101929614, GPER1, MAD1L1, CARD11, SDK1, ZNF890P, CYTH3, MEOX2, HDAC9,
AC002480.2, KLHL7, ENSG00000230658, RPS2P32, TRA2A, LOC107986777, NFE2L3, ENSG00000280255, AC004080.2, CREB5, ENSG00000225264, DPY19L2P3, ENSG00000283618, PDE1C, AC018637.1, ENSG00000106540, INHBA, LINC00957, ENSG00000285596, ENSG00000290758, VSTM2A, ENSG00000218586, AC073210.3, ENSG00000282381, KCTD7,
ENSG00000284461, ENSG00000291153, PMS2P4, BUD23, DNAJC30, ENSG00000230882, RNU6-863P, HGF, SEMA3E, SEMA3A, ELAPOR2, ABCB4, CDK14, SGCE, PEG10, ENSG00000275834, DLX6, BHLHA15, BAIAP2L1, ZNF789, CASTOR3P, MIR6840, AC092849.2, NYAP1, AC092849.3,
GIGYF1, FAM185A, AC105052.5, NFE4, NRCAM, ENSG00000236580, MDFIC, CAV2-DT, ENSG00000235945, ENSG00000275359, CTTNBP2, GARIN1B, NRF1, AC078846.1, WDR91, CNOT4, TRBV5-5, EPHB6, EZH2, ZNF775, ENSG00000289052, AC005486.1, ENSG00000290095, KMT2C, FABP5P3,
CNPY1, MNX1-AS2, ENSG00000225365, LINC01022, MIR5707, TDRP, ERICH1, KBTBD11, ENSG00000291048, ENSG00000248538, C8orf74, GATA4, MTUS1-DT, ENSG00000271654, LOC124900256, LZTS1, TNFRSF10C, NEFM, AC107373.2, PNMA2, EPHX2, PNOC, AC021678.2, AC108449.2, ENSG00000285601,
MIR3148, SARAF, AC044849.1, ENSG00000247134, STAR, ANK1, MIR4469, ENSG00000254687, OPRK1, XKR4, ENSG00000248578, LACTB2, XKR9, ENSG00000285579, LOC105375903, ENSG00000253553, MTDH, FBXO43, AP003469.3, MIR5680, CTHRC1, DCSTAMP, DEPTOR, ENSG00000245330, COL14A1,
AC084116.1, MYC, AC100822.1, ENSG00000254275, AC040914.1, LY6S-AS1, ENSG00000255050, NAPRT, ENSG00000279605, PYCR3, SCRIB, EPPK1, DGAT1, VPS28, ENSG00000231808, RN7SL592P, LINC01235, MIR31HG, ENSG00000224854, AL589642.2, ENSG00000232983, ENSG00000287287, RECK, GXYLT1P5, LINC01506,
PIP5K1B, TRPM3, ANXA1, GNAQ, PSAT1, RNU6-1035P, AL499602.1, ENSG00000237529, NTRK2, CTSL, AL355607.1, SUSD3, SLC71A2, SLC71A3P, CTSV, ENSG00000277465, NR4A3, NIPSNAP3B, ABCA1, AL359182.1, FSD1L, ENSG00000279609, PTPN3, KIF12, ATP6V1G1,
DELEC1, TNC, BRINP1, PTGS1, AL359636.1, AL359636.2, NEK6, LOC613206, RN7SL30P, CFAP157, MIR199B, CERCAM, ENDOG, MIGA2, CRAT, AL353803.4, UBE2V1P4, MIR6855, AL158207.2, ASS1, SARDH, BRD3, WDR5, ENSG00000273249, INPP5E,
ABCA2, ENTPD2, LRRC26, ANAPC2, RNF224, ENTPD8, ENSG00000290588, GTPBP6, GYG2, ENSG00000285679, TMSB4X, LOC105373133, ASB9, CA5B, TXLNG, CDKL5, AL807740.1, PCYT1B, AF241728.2, ENSG00000235685, RPL19P20, DIPK2B, JADE3, PORCN, PORCN-DT,
SUV39H1, KCND1, PLP2, CCNB3, FAM156A, TSPYL2, FGD1, RRAGB, KPNA4P1, FOXO4, NHSL2, PHKA1, ENSG00000215105, SH3BGRL, HMGN5, DIAPH2, CENPI, ZCCHC18, RBM41, AMOT, SLC25A43, UBE2A, SOWAHD, RHOXF1P1, ENSG00000101883,
NKAPP1, SMARCA1, BCORL1, STK26, HS6ST2, HPRT1, SMIM10, INTS6L, INTS6L-AS1, ENSG00000231513, LINC00892, FGF13, PNMA6E, CCNQ, SRPK3, MIR3202-1, MIR3202-2, LAGE3, MPP1, NLGN4Y, TTTY14, LINC02593, AL645608.8, LINC01342, ENSG00000225905,
ANKRD65, ENSG00000269737, SLC35E2B, AL008733.1, TNFRSF25, ENSG00000290109, ENSG00000289914, SLC25A33, RBP7, TNFRSF1B, MIR7846, PLEKHM2, TMEM82, PADI2, ENSG00000280222, ALDH4A1, LINC02596, MDS2, IFNLR1, GRHL3, AL445471.2, AL020996.3, ZPLD2P, GPATCH3, WDTC1,
LOC105376892, AL445490.1, FAM76A, AL020997.5, SMPDL3B, SNORA16A, AL009181.1, SDC3, AL136115.1, LCK, GJB5, MAP7D1, OSCP1, AL596257.1, AL354702.2, RHBDL2, BMP8A, OXCT2P1, GTF2F2P2, KCNQ4, SCMH1-DT, TMEM269, ENSG00000233708, ENSG00000285649, RNU5F-1,
ATPAF1, AL356289.1, SPATA6, DMRTA2, AL049637.2, RNF11, AL591167.1, GPX7, HNRNPA3P12, ENSG00000225183, AL357673.2, PCSK9, HOOK1, FOXD3, FOXD3-AS1, MIR6068, LINC01359, AK4, AC103591.3, COL24A1, ENSG00000267561, LMO4, GBP3, BARHL2, RN7SL653P,
TGFBR3, ENSG00000289483, H3P3, RPL5, ENSG00000228504, NTNG1, ENSG00000289612, AKNAD1, PPM1J, ENSG00000261595, LINC01356, TRIM45, AC244453.2, ENSG00000270872, RNVU1-6, ENSG00000233396, AC239799.2, PRKAB2, ENSG00000180867, AC242426.2, PDE4DIP, RPL6P31, CA14, AC242988.1, CIART,
ENSG00000289041, LCE3A, S100A5, IL6R-AS1, ZBTB7B, EFNA4, EFNA4-EFNA3, HCN3, PRCC, PEAR1, ENSG00000229961, CD1E, OR10J6P, IGSF9, PEX19, NHLH1, CD84, HSPA6, LOC100422526, HSD17B7, LOC124904671, AL356441.1, GPA33, ENSG00000231424, ANKRD45,
ENSG00000285777, FAM163A, CEP350, ENSG00000289589, CACNA1E, ENSG00000289099, C1orf21, AL133553.1, CFH, ENSG00000289697, NR5A2, SHISA4, ADORA1, ENSG00000234775, MYBPH, AL592146.1, SLC60A1, SRGAP2, IL19, CR2, ENSG00000203709, SNX25P1, AL356310.1, AC092803.1, AC092803.4,
ENSG00000237980, ENSG00000282718, SUSD4, ENSG00000236773, CNIH4, ENAH, ENSG00000289602, LOC102723834, MIXL1, GJC2, LOC124904535, RNA5S17, ENSG00000229840, AL117350.1, RN7SKP276, ENSG00000230026, ENSG00000229291, ENSG00000229112, RNA5SP82, ENSG00000234962, ENSG00000234170, LOC105376350, ENSG00000229672, RNU6-163P, AKR1C3,
LOC124900291, LINC02665, ECHDC3, SEC61A2, ENSG00000252438, LOC105376419, AL355870.1, FRMD4A, FAM171A1, AC067747.1, PLXDC2, LOC124902388, BMI1, GPR158-AS1, GAD2, MKX, MPP7, ENSG00000282996, BAMBI, LINC02644, AL359532.1, ENSG00000217094, LINC00838, RNU7-77P, LINC02623,
LINC02658, ENSG00000279822, AC060234.3, SGMS1, ENSG00000285837, DNAJC12, RUFY2, TSPAN15, ENSG00000229097, PRF1, TBATA, MIR7152, SNX19P4, ENSG00000231471, CFAP70, ZNF503-AS1, ENSG00000233313, KCNMA1, SFTPA2, NUTM2B-AS1, NUTM2E, LOC642361, AL512662.2, SH2D4B, SNCG,
MMRN2, ENSG00000275015, RPL17P34, PDLIM1, TLL2, LOC112268065, AVPI1, LOXL4, FGF8, CALHM1, RBM20, ENSG00000289954, FHIP2A, LINC03036, ENSG00000282413, LINC02930, AL357127.1, OAT, BNIP3, LRRC27, ENSG00000289039, ENSG00000289633, PAOX, AC136475.3, ANO9,
DUSP8, KRTAP5-AS1, KRTAP5-6, ENSG00000230834, AC051649.1, KCNQ1OT1, ART5, TRIM6, TRIM6-TRIM34, TRIM34, OR52N2, TPP1, AC107884.2, ENSG00000286959, AC124276.1, CALCP, AC009869.1, LINC02682, PLEKHA7, NUCB2, MRGPRX1, AC023078.1, ABTB2, EHF, MIR3973,
TP53I11, LARGE2, ARFGAP2, PTPMT1, MIR130AHG, OR10Q1, MS4A3, MS4A6A, TMEM132A, ENSG00000256196, SCGB2A1, AP003064.2, AP001363.2, EEF1G, NXF1, AP001160.4, ATL3, RCOR2, CATSPERZ, SLC22A20P, YIF1A, CCS, CCDC87, TOP6BL, AP003419.3,
NDUFS8, GLTC1, AP007216.2, ANO1, AP003498.2, LINC01537, RNU7-105P, ARHGEF17-AS1, P4HA3, P4HA3-AS1, AP001372.1, SLCO2B1, AP001972.2, AP002815.1, AP000785.1, RAB30-DT, AP003059.2, ENSG00000254794, ENSG00000261645, VSTM5, ENSG00000280167, PIWIL4, AP000943.1, ENDOD1, LINC02552,
ENSG00000204403, ENSG00000289465, LOC124902752, ENSG00000214264, HTR3A, ZBTB16, ENSG00000289230, RNY4P6, SIK3, CD3D, CENATAC, ENSG00000255121, DRC12, ENSG00000290695, EI24, PATE2, ENSG00000260209, ENSG00000255027, AP000842.1, LINC02725, ZBTB44, ZBTB44-DT, ACAD8, THYN1, ENSG00000289399,
LINC00942, WNT5B, ENSG00000291189, CCND2, ENSG00000285901, DYRK4, VWF, CLSTN3, CD69, LINC02470, ENSG00000256237, BCL2L14, FAM234B, ENSG00000255968, AC012150.1, RPLP2P4, LRRK2, LINC01779, H1-7, ASIC1, CSRNP2, SCN8A, OR7E47P, ENSG00000257830, HOXC10,
HOXC4, NFE2, ENSG00000289854, ITGA5, OR10AE3P, LOC124902947, LOC101927608, RPL32P26, CAND1, DYRK2, ENSG00000257336, LYZ, MYRFL, AC089984.1, GLIPR1L1, AC121761.2, ENSG00000257497, ATP2B1, ENSG00000257725, LINC02404, AC138123.1, AC073655.3, AC073655.2, AC007513.1, RMST,
SLC9A7P1, ANKS1B, AC078916.1, CHPT1, RPL9P24, LINC02401, HCFC2, AC089983.2, NUAK1, RNA5SP371, ENSG00000289344, MIR4496, DAO, TRPV4, MIR4497, ALDH2, RASAL1, ENSG00000257883, RPL21P105, CIT, RPL35AP30, TRIAP1, GATC, NRAV, OASL,
AC084018.2, B3GNT4, TCTN2, ENSG00000286092, AC079031.2, ENSG00000280311, ENSG00000279065, ENSG00000273167, C1QTNF9, SHISA2, CDX2, ENSG00000279393, KL, ENSG00000234535, MAB21L1, FREM2, NAA16, SMIM2-AS1, ENSG00000235285, ENSG00000251015, SLC25A30, RNU2-6P, AL161421.1, KLF5, AL353660.1,
SLAIN1, MIR3665, SLITRK1, DZIP1, MBNL2, AL138689.2, NALF1, MIR8073, AL442128.2, TMEM255B, GAS6, GAS6-DT, LINC00454, ENSG00000238344, RNASE4, ENSG00000259171, RNASE7, RPGRIP1, TRAV3, C14orf93, SLC22A17, NOVA1, NOVA1-DT, LINC02293, ENSG00000287142,
G2E3-AS1, AL161665.2, ENSG00000289903, LINC02307, PTGER2, LOC124903317, CGRRF1, RPSAP13, RPL7AP4, NAA30, ARMH4, GPR135, CCDC175, LINC03033, LINC01303, ENSG00000259010, AL359232.1, AC004817.2, SNORD56B, MIR7843, AC005225.2, AF111167.1, ENSG00000289340, LINC02289, ENSG00000258829,
GALC, KCNK10, TTC7B-AS2, CPSF2, NDUFB1, PPP4R4, MIR3173, ENSG00000258620, AL132711.1, ENSG00000275161, LINC02314, DIO3OS, ENSG00000289049, AL137779.1, ENSG00000289862, RN7SL546P, LINC00605, ZFYVE21, ENSG00000270591, PLD4, JAG2, ENSG00000279495, MTA1, MTA1-DT, CRIP1,
ENSG00000257341, IGHV2-26, IGHV3-72, IGHV7-81, MAGEL2, GABRG3, AC022613.2, GREM1, GREM1-AS1, ENSG00000288808, AC020658.3, HAUS2, LRRC57, ENSG00000285942, ELL3, ENSG00000262560, SORD2P, AC051619.8, SEMA6D, FBN1, FBN1-DT, TIPE3, AC020891.1, ONECUT1, LOC101928499,
MNS1, ENSG00000285253, TCF12-DT, LINC00926, AC025271.3, AC084781.1, HERC1, ANKDD1A, HACD3, MEGF11, ENSG00000289998, ENSG00000278991, HYKK, LOC390614, ANKRD34C-AS1, BCL2A1, HOMER2, ENSG00000254779, LOC105370947, LOC124900361, MIR7706, RN7SL736P, PRC1-AS1, PRC1, SLCO3A1,
ENSG00000258647, RPL26P5, NR2F2-AS1, ENSG00000259275, FAM169BP, AC118658.1, ADAMTS17, AC090164.2, ENSG00000289271, LMF1, SSTR5-AS1, TELO2, TMEM204, SYNGR3, AC005606.2, AC009065.7, CCNF, ENSG00000279520, ELOB, AC092117.1, OR1F2P, MEFV, IFT38, TRAP1, CDIP1,
ENSG00000285952, ROGDI, RNU7-99P, AC087190.2, AC012178.1, SOCS1, ENSG00000262420, MIR365A, PKD1P6, AC126763.1, MIR3180-4, XYLT1, ARL6IP1, ENSG00000260342, SMG1, GPRC5B, ENSG00000263237, ENSG00000260395, HS3ST2, AC127459.1, ARHGAP17, ENSG00000260714, GSG1L, LAT, GDPD3,
MAPK3, CORO1A, ENSG00000261416, ENSG00000273724, ZNF771, ENSG00000260678, ZNF843, AC092368.3, ENSG00000260249, ENSG00000287909, IRX5, ENSG00000261439, BBS2, AC026461.3, MT1F, CPNE2, ENSG00000260148, ADGRG5, ENSG00000288753, RNU6-1110P, BEAN1, CMTM4, PDP2, ENSG00000289415, AC027682.4,
DUS2, DDX28, ENSG00000279693, CDH3, LOC100420066, PDXDC2P-NPIPB14P, PDXDC2P, ENSG00000290709, IL34, TLE7, ENSG00000261611, AC009127.1, ENSG00000289937, GLG1, MAF, ENSG00000279681, ENSG00000261235, AC009063.1, NECAB2, ENSG00000261471, MTHFSD, FLJ30679, C16orf95, C16orf95-DT, BANP,
AC138512.1, ZFPM1, ENSG00000256982, ANKRD11-AS3, ANKRD11-AS2, TCF25, DEF8, PRDM7, AC015853.2, ENSG00000263300, ENSG00000279340, AC127521.1, AC118754.2, TM4SF5, ENO3, ASGR1, SLC2A4, KDM6B, ENSG00000280046, ENSG00000279174, ENSG00000271002, PFAS, ARHGEF15, LINC02093, ZNF286A,
ENSG00000255104, ENSG00000179277, TRPV2, ZNF287, MPRIP, AC104024.4, ENSG00000280198, LINC02076, EPN2-AS1, AC124066.1, KSR1, LGALS9, RSKR, AC005726.1, ERAL1, TAOK1, MIR4523, ANKRD13B, AC011840.3, ENSG00000279431, AC127024.2, ATAD5, ADAP2, ENSG00000290858, ENSG00000264300,
H2BN1, SLFN11, TAF15, AC015849.2, ENSG00000271013, LHX1-DT, ARHGAP23, EPOP, RNA5SP440, MIR6779, LRRC37A11P, ENSG00000266013, FBXL20, AC005288.1, CASC3, TOP2A, KRT19, ENSG00000278954, KLHL11, C17orf113, KAT2A, MIR548AT, AC107993.1, TUBG2, AC100793.2,
RNU2-4P, ENSG00000267604, ENSG00000288877, C1QL1, CRHR1, ENSG00000261575, ENSG00000291018, RPRML, COPZ2, MIR152, AC004477.2, CBX1, HOXB2, HOXB-AS1, ENSG00000244649, LINC03057, B4GALNT2, PHB1, NGFR-AS1, NXPH3, SAMD14, TMEM92, LOC101927253, ANKRD40CL, MIR8059,
AC006141.1, NOG, SCPEP1, AC015813.4, MPO, HSF5, RNVU1-34, ENSG00000278863, MIR4729, PPM1D, AC005746.2, ENSG00000271779, ENSG00000264630, SSTR2, ENSG00000264860, GPR142, CD300A, ENSG00000264659, GRIN2C, ENSG00000270993, AC022211.3, MYO15B, TRIM65, AC087289.2, PRPSAP1,
SNHG16, AC015802.4, SYNGR2, ENSG00000267624, LGALS3BP, C1QTNF1-AS1, ENGASE, ENSG00000289689, NPTX1, CHMP6, ENSG00000280351, ENSG00000185168, ENSG00000263154, ENSG00000262831, METRNL, LINC01925, EMILIN2, AP000919.4, RPL21P127, DLGAP1-AS6, AP001496.1, AP005137.2, AP005131.3, AC027449.1, ENSG00000264345,
KCTD1, PCAT18, LRRC37A7P, ENSG00000289064, AC104985.1, MIR924HG, AC068688.1, LOC100422497, ST8SIA5, ENSG00000278983, HNRNPA3P16, SEC11C, ENSG00000260440, TNFRSF11A, AC090358.1, CDH7, SOCS6, RPS2P6, LOC100421257, LOC107985177, ZNF236, ENSG00000266844, SLC66A2, FGF22, GRIN3B,
ABCA7, BTBD2, DOT1L, LINGO3, GADD45B, CACTIN, MIR4747, NRTN, ENSG00000267952, MCEMP1, CTXN1, ENSG00000269139, ANGPTL4, HNRNPM, ENSG00000279827, NFILZ, ZNF426, ZNF426-DT, AC008759.3, MRPL4, TMEM205, ZNF491, AC008543.5, ENSG00000141858, PTGER1,
CYP4F12, UCA1, AC010463.3, IL12RB1, ENSG00000267383, ENSG00000289297, ZNF100, ENSG00000269471, ZNF681, CCNE1, RHPN2, GPI, USF2, FFAR1, LRFN3, ENSG00000266973, ZNF566, ZNF566-AS1, AC092295.1, ZNF260, ZNF527, PPP1R14A, YIF1B, KCNK6, SPRED3,
CCER2, EID2, SERTAD3-AS1, CYP2T1P, AC243960.1, ZNF428, KCNN4, AC006213.2, ENSG00000267191, ENSG00000236807, LOC124900431, APOC2, GPR4, CCDC8, PTGIR, INAFM1, AC022154.1, CA11, SIGLEC16, ENSG00000287001, MYBPC2, SIGLEC7, RPL9P33, SPACA6, FPR2,
ZNF614, ZNF578, AC010332.3, ENSG00000289102, ENSG00000270347, CDC42EP5, KMT5C, AC020922.4, CCDC106, AC010525.1, RFPL4AP1, ENSG00000266907, PEG3, LINC00487, ENSG00000223884, MIR4261, ATP6V1C2, TRIB2, AC009486.2, LRATD1, AC068286.1, GACAT3, AC010745.5, CYRIA, ENSG00000235911,
RHOB, ENSG00000290108, GDF7, ENSG00000235497, KLHL29, MFSD2B, PFN4, OTOF, KCNK3, FOSL2-AS1, DPY30, ENSG00000288937, NLRC4, ENSG00000288992, ENSG00000274520, ENSG00000276229, ENSG00000277809, SIX2, ENSG00000235369, STON1-GTF2A1L, NRXN1-DT, EML6, ENSG00000290071, PPIAP63, FAM161A,
EHBP1, LGALSL, ENSG00000223935, ENSG00000288986, LINC01816, ANKRD53, ENSG00000234521, TLX2, AC106874.1, ENSG00000186854, LINC01964, RNU1-38P, ENSG00000229498, MRPL35, RMND5A, ENSG00000291142, ANKRD20A8P, MRPS5, PROM2, ANKRD36C, ENSG00000291176, FAM178B, INPP4A, LINC01870, IL1R2,
IL33R, AC012360.2, ENSG00000235319, FHL2, SULT1C2, SULT1C4, MIR4435-2HG, ZC3H6, RGPD8, LOC124907871, ENSG00000289035, DPP10, LOC102723413, TSN, MAP3K2, MAP3K2-DT, AC068282.2, AC010976.1, LINC02572, ENSG00000286957, CCDC74A, AC097532.2, AC097532.3, LYPD1, TMEM163,
ENSG00000287463, RAB3GAP1, QTMAN-AS1, ZEB2-AS1, ENSG00000231079, LYPD6, LINC02478, ENSG00000234061, RAPGEF4-AS1, AC016737.2, CHN1, ATP5MC3, HOXD8, FKBP7, ENSG00000177855, AC093639.2, TMEFF2, ENSG00000203435, C2orf66, SATB2, MTND5P25, ENSG00000289490, CD28, NRP2, ENSG00000225216,
CMKLR2, ERBB4, SPAG16, ENSG00000196096, PECR, TMEM169, CXCR2, CXCR1, CRYBA2, RNF228, MOGAT1, LINC01907, GPR55, AC012507.3, LINC00471, NGEF, LOC101928881, DGKD, LOC101927896, SH3BP4, AGAP1-IT1, MIR6811, TWIST2, ENSG00000235151, DEFB132,
TCF15, SRXN1, TMEM74B, ENSG00000274269, C20orf202, SIRPA, AL117335.1, PDYN-AS1, UBOX5-AS1, RNF24, RPL21P2, AL356414.1, ENSG00000252096, LAMP5, LAMP5-AS1, LOC128706665, AL109837.3, SLC24A3, AL136090.1, ENSG00000287430, INSM1, NKX2-2, ENSG00000289590, ENSG00000230492, AL078587.1,
AL078587.2, LOC107985433, ENSG00000277112, ENSG00000290900, DUSP15, ENSG00000286311, ENSG00000289872, TGIF2-RAB5IF, ARHGAP40, SLC32A1, MIR6871, GDAP1L1, ENSG00000224565, AL354813.1, ENSG00000234967, ENSG00000283529, ENSG00000290421, RNU6-919P, RN7SL672P, ENSG00000287886, CYP24A1, SYCP2, TAF4, LOC105372705, LAMA5,
ENSG00000277496, SLC17A9, AL096828.6, BIRC7, MIR3196, RNU1-134P, LOC102724023, AJ009632.2, CHODL, MIR155, JAM2, ADAMTS5, ENSG00000231236, RNU6-992P, CHAF1B, PSMG1, AF129408.1, ENSG00000289322, AP001053.1, COL6A1, SPATC1L, ENSG00000228404, CECR3, AC016027.3, USP18,
DGCR2, AC004471.1, ENSG00000286367, AC000068.2, MIR185, ENSG00000254308, IGLV11-55, IGLV3-32, IGLV3-21, FBXW4P1, MMP11, GGT5, SPECC1L, ENSG00000215464, SPECC1L-ADORA2A, UPB1, ADORA2A-AS1, LOC105372969, ENSG00000285690, IGLL3P, CRYBB2P1, TPST2, LOC105372980, Z93930.3, ZNRF3-AS1,
EMID1, CASTOR1, GAL3ST1, RFPL3, LINC01399, HMOX1, ENSG00000288777, ENSG00000287236, LGALS2, PDXP-DT, PDXP, SOX10, AL031587.4, GTPBP1, AL021707.8, TNFRSF13C, CENPM, SEPTIN3, Z82214.1, LOC107985535, WNT7B, FP325332.1, CERK, Z97192.3, BRD1,
MLC1, AC023483.1, BHLHE40-AS1, LMCD1, ENSG00000227110, SRGAP3, SRGAP3-AS4, CAMK1, IRAK2, SLC6A1, ENSG00000287964, FGD5P1, AC090952.2, AC087591.1, CAPN7, COL6A4P1, COLQ, AC090953.2, RFTN1, DAZL, C11orf98P3, THRB, ENSG00000228791, ENSG00000265028, ENSG00000272554,
RARB, RBMS3-AS2, LOC124900559, STAC, ITGA9-AS1, ACVR2B, SCN5A, AC092058.1, GASK1A, ANO10, ENSG00000226933, CCR5, LTF, PTH1R, MYL3, SCAP, ENSG00000235695, AMIGO3, RBM5, ENSG00000207922, ENSG00000235058, RNA5SP132, DUSP7, ENSG00000280003, PHF7,
BAP1, ITIH1, STIMATE, STIMATE-MUSTN1, CACNA1D, DNASE1L3, PXK, GPR27, PROK2, LOC105377156, CADM2, HTR1F, RNU6-488P, LINC00973, FILIP1L, TMEM30CP, LINC00636, SIDT1, TIGIT, LOC124909412, SLC15A2, CSTA, ENSG00000275348, KPNA1, LOC107984000,
PDIA5, HACD2, ENSG00000239523, SLC12A8, LOC105374312, ENSG00000284660, FAM86JP, LINC02614, AC092903.2, MCM2, KBTBD12, LINC01565, TRH, NUDT16L2P, DPPA4P2, CEP70, SPSB4, RASA2-IT1, ENSG00000279147, GK5, XRN1, AC072028.1, ENSG00000244358, PLSCR2, TM4SF18,
P2RY14, MRPL42P6, RAP2B, KCNAB1, LINC00881, IL12A, AC112770.1, BCHE, ACTRT3, AC078802.1, GHSR, AC125613.1, ENSG00000276690, SOX2, ENSG00000289435, RPL7L1P8, PLA2G10P1, LAMP3, TMEM41A, TMEM41A-DT, HRGP1, SNORD2, RPL39L, GP5, PPP1R2,
ENSG00000289747, RNU6-646P, TMEM271, ENSG00000278778, HTT-AS, MSX1, JAKMIP1, C4orf50, WFS1, MRFAP1, AC097382.3, LOC389199, ENSG00000284636, ENSG00000249334, PFDN1P2, LDB2, SLIT2, ENSG00000289201, ENSG00000248340, PGCKA1, LINC01258, ENSG00000231160, APBB2, AC108050.1, DCAF4L1,
AC111198.1, CORIN, SLC10A4, RASL11B, ENSG00000283156, ENSG00000290817, ENSG00000205682, ENSG00000270257, UGT2B26P, UGT2B7, CXCL3, RPL36P8, ENSG00000249307, PRDM8-AS1, PRKG2, ENSG00000284516, SCD5, NUDT9, ABCG2, RNU6-112P, ENSG00000260641, ENSG00000251437, H2AZ1, ENSG00000245322, DDIT4L,
DDIT4L-AS1, AC097459.1, RPL21P49, BDH2, TET2, GIMD1, SGMS2, COL25A1, COL25A1-DT, ENSG00000288685, FAM241A, SNHG8, SNORA24, LARP1B, LINC03140, LINC02377, ENSG00000201533, MAML3, CLGN, GAB1, ZNF827, MIR4799, PRSS48, RBM46, RBM46-AS1,
NPY2R, ENSG00000250538, RXFP1, AC080188.1, ENSG00000279384, LINC02174, LINC02268, MARK2P4, ENSG00000177822, AC108142.1, ING2, AC107222.2, AC093824.2, SLC12A7, TERT, ENSG00000271119, ENSG00000291055, IRX4, ENSG00000249116, IRX2, ENSG00000186493, ADCY2, CMBL, LINC02218, H3P20,
RPL36AP21, GDNF, LINC02104, CCDC152, AC008875.1, NIM1K, ENSG00000280159, GZMA, GPX8, ANKRD55-AS1, ANKRD55, MAP3K1, GPBP1, ENSG00000289152, SHISAL2B, ADAMTS6, LINC01332, CRHBP, HMGB1P35, THBS4-AS1, NR2F1-AS1, ARSK, SKIC3, FABP5P5, ST8SIA4,
ENSG00000289912, ENSG00000271849, NREP, FEM1C, LVRN, PRR16, LOC102467226, SNCAIP, LOC107986448, FNIP1, ENSG00000273217, ENSG00000279584, ACSL6, ENSG00000281938, ENSG00000230612, AC010307.3, ENSG00000274934, RNU6-572P, AC008667.1, PFDN1, VTRNA1-1, ENSG00000292256, PCDHAC2, AC010223.1, PCDHGA10
